Disease: alpha-mannosidosis
Species: Homo sapiens
Database: GenCC gene-disease validity submissions
Identifier: MONDO:0009561

Genes (1):
- MAN2B1 (mannosidase alpha class 2B member 1): definitive (autosomal recessive, ClinGen) PMID:8166692 PMID:9158146; strong (autosomal recessive, Genomics England PanelApp); strong (autosomal recessive, Labcorp Genetics (formerly Invitae)) PMID:9915946 PMID:18651971; strong (autosomal recessive, Laboratory for Molecular Medicine); 4 more
